# bounding membrane of organelle

Organism: Schizosaccharomyces pombe
Source: Gene Ontology annotations
Aspect: cellular component
Further genes annotated only to more specific terms: 478
Evidence codes: IEA electronic annotation

The lipid bilayer that forms the outer-most layer of an organelle.

Genes annotated directly (3):
- wat1 (TOR complex subunit Wat1): located in, IEA
- vps16 (HOPS complex subunit Vps16): located in, IEA
- vti1 (SNARE protein Vti1): located in, IEA

Identifier: GO:0098588
Parent terms: is a organelle membrane
Child terms with annotated genes: Golgi membrane (170); vacuolar membrane (177); endosome membrane (65); transport vesicle membrane (25); Golgi-associated vesicle membrane (19); coated vesicle membrane (36); endocytic vesicle membrane (4); rough endoplasmic reticulum membrane (10); microbody membrane (21); organelle outer membrane (67); cis-Golgi network membrane (5); endoplasmic reticulum-Golgi intermediate compartment membrane (3); omegasome membrane (1)
